Transcription factor: ZNF222 (zinc finger protein 222)
Species: Homo sapiens
Database: ChEA3 tissue library, upper GI
Content: genes co-expressed with the factor in samples of this tissue

Co-expressed genes (300):
RPSAP37, GPS2P2, C1GALT1P1, LTO1P1, RP5-1120P11.4, DUSP8P5, RP11-67P15.1, RP11-62E14.2, AP001052.1, RP11-591L14.1, YBX1P1, SHPK, AC079807.3, LY6G6C, CLTRN, RGP1, ZNF502, AC055733.1, MTM1, TTC38, SLC7A13, RP11-483K5.2, LA16C-306E5.1, MS4A4E, AC007163.1,
PEX39, GLIS1, RPS4XP11, GUCY1B1, AC108925.1, PHC1P1, ZNF737, GALNTL5, NBPF8, HTR1DP1, AC004158.1, ZNF789, RP11-526A4.1, C3orf38, RP3-455J7.3, HOXB6, MRGPRX3, PLSCR5, RPL7P41, CH17-248H7.3, GULP1, TTLL2, TRERF1, SPAG4, CERCAM,
MDP1, CDH10, MEI1, DUSP10, ANKRD39, ARHGAP24, RGL4, TIMM9P2, KIF2A, RP11-123C21.2, CTD-2550O8.7, CAPN7, ESF1, FAM27E3, AIFM1, RP11-366M4.1, SOCS1, REDIC1, RP11-627K11.1, RP1-95L4.3, GUSBP5, AC108868.3, CTA-253N17.1, CH17-164J11.1, SEPTIN14P12,
MAPK10, DHX37, RP11-464D20.2, LHPP, AC107982.4, CUBN, RPS27P18, EAF1, YAE1, C1DP2, RPS12P2, RPS26P21, ZBTB12, AP006285.1, AP006285.2, LRRC53, GCSHP5, CAPRIN2, CHD1L, CT45A11P, KLHL31, NLRP5, CBX1P3, AC024560.3, KYAT3,
RNF212, CXCR2P1, SYN2, RP11-889L3.1, AC016142.1, AC104981.1, AL133335.1, ZSWIM2, EIF3F, MAP2K6, PRTFDC1, HSPA8P19, RP11-587D21.1, LGALS17A, NPM1P9, RP4-612B18.1, PATL2, CTC-329H14.1, GEM, ZNF436, VN1R1, SLC4A2, ANKK1, RP11-12A20.6, VPS50,
TMEM134, MMP11, XRCC6P1, UTP25, DSCC1, ANKRD23, CCDC91, PRICKLE1, RPL15P2, AC109829.2, RP4-583P15.15, ZNF362, RPL24P2, SLC6A11, RNF185, PJA1, RP11-678L1.1, PRUNE1, AC079250.1, RP11-372E1.1, NQO2, RPL7AP6, HNRNPA1P27, GARRE1, UNKL,
C1orf35, STYXL1, SMYD3, ABHD14A, RP11-203I16.7, RP11-93M12.1, MAP4K1, KMT2B, ZMYND8, AC009022.1, ACHE, GPAM, RALGPS1, CLPTM1L, RPL31P57, TRIM23, TEAD2, RP11-34P1.2, RPL5P30, FAM209B, H3P36, ZNF865, KLF2P2, CLEC17A, TSPAN18,
HELQ, RXFP1, PHKB, GLO1, CARM1LP, CH17-264B6.4, ZNF726, CD99L2, SNX25, PSMB10, LDHBP1, TIAM2, CGB1, CLCNKB, WDR18, RPSAP75, TMEM204, PIP5K1C, LEF1, TTI1, ZNF45, RP11-846F4.6, HMGB1P35, HPCAL1, PSORS1C1,
RWDD4P2, TMEM255B, WDR33, SLC25A35, NECAB3, C9orf85, ODCP, ZC3H15, RP11-179H18.5, ANAPC15, RP3-486I3.4, RNF26, AC090286.2, CLRN1, STK25, WBP2, AC066615.1, CMC1, FXYD5, DENR, CMTM8, MIER3, PEPD, COPS2, RLIG1,
STAT4, RING1, ITPA, MPIG6B, SLC35E2B, ZNF772, THNSL2, RP11-428J1.2, CELF2, CIART, PIEZO2, ARPC3, FBXL12, RNF6, RP11-548H18.2, AL590235.1, GSTCD, ATRAID, ELMO2, EXT1, HNRNPUL1, TPGS1, ANAPC4, EBPL, GPRASP2,
RGPD4, MRPL27, FRZB, RFC5, RP1-278E11.3, HNRNPA3P11, FBN3, G6PD, RASA3, DCN, RP11-118H4.1, ANO10, RPS8P3, ARC, ATXN7L1, NUDT21, JOSD2, GXYLT2, CTD-2192J16.17, ERAL1, SMIM8, SETD1A, EEF1A1P22, C10orf55, PRR5-ARHGAP8,
RPSAP18, PDCD11, ZNF565, OXA1L, APOM, BMP1, NOSIP, SLC9A1, NRSN2, SCLT1, ZNF250, HTR1D, CD99, MAP2K1, TSSC4, GOT1, RGN, RPL18P13, GSK3B, RP11-546M4.1, ADAMTS10, PRKCD, DUS1L, SSR2, TMEM141
